Organism: Rattus norvegicus
Source: TISSUES (Jensen lab), experiments channel; confidence from 1 to 5 (part 1 of 2)
Aspect: BrendaTissueOBO

Genes annotated directly: confidence 1, Cardiac proteome (6612):
1700009N14Rikl 2510039O18Rikl 2700097O09Rikl 6430548M08Rikl A0A096MK99_RAT A0A0G2JVT8_RAT A0A0G2JX36_RAT A0A0G2JXB7_RAT A0A0G2JY70_RAT A0A0G2JY98_RAT A0A0G2JZN1_RAT A0A0G2JZV7_RAT A0A0G2K099_RAT A0A0G2K5D3_RAT A0A1W2Q6M9_RAT A2m A3galt2 Aaas Aadat Aagab Aak1 Aamdc Aamp Aars1 Aars2
Aarsd1 Aasdhppt Abat Abca2 Abca6 Abca8 Abca8a Abca9 Abcb10 Abcb4 Abcb5 Abcb6 Abcb7 Abcb8 Abcb9 Abcc1 Abcc3 Abcc4 Abcc8 Abcc9 Abcd1 Abcd3 Abce1 Abcf1 Abcf2
Abcf3 Abcg2 Abcg3l1 Abcg3l3 Abhd1 Abhd10 Abhd11 Abhd12 Abhd14b Abhd16a Abhd18 Abhd4 Abhd5 Abhd6 Abi1 Abi2 Abi3 Abi3bp Abl1 Abl2 Ablim2 Ablim3 Abr Abracl Abraxas1
Abraxas2 Abtb1 Abtb2 Abtb3 Acaa1a Acaca Acacb Acad10 Acad11 Acad8 Acadsb Acap2 Acap3 Acat2 Acat2l1 Acbd3 Acbd4 Acbd5 Acbd6 Accs Ace Ace2 Ache Acin1 Acly
Acot11 Acot13 Acot3 Acot7 Acot8 Acot9 Acox1 Acox3 Acp1 Acp2 Acp6 Acsf3 Acsl3 Acsl4 Acsl5 Acsl6 Acsm3 Acss2 Acss3 Acta1 Actbl2 Actg2 Actl6a Actn1 Actn3
Actr10 Actr1a Actr1b Actr2 Actr3 Actr3b Acvr1b Acy1 Acy3 Acyp1 Acyp2 Ada Adam10 Adam17 Adam19 Adam9 Adamts1 Adamtsl4 Adar Adarb1 Adck1 Adck2 Adck5 Adcy10 Adcy5
Adcy6 Add1 Add2 Add3 Adgra2 Adgrf5 Adgrl2 Adhfe1 Adi1 Adipoq Adissp Adk Adm Adnp Adpgk Adprh Adprs Adrm1 Adsl Adss2 Aebp1 Afap1 Afap1l1 Afap1l2 Afdn
Afg2a Afg3l1 Afg3l2 Afmid Aftph Agap1 Agfg1 Agk Ago1 Ago2 Ago3 Agpat1 Agpat2 Agpat3 Agpat4 Agpat5 Agps Agrn Agt Agtpbp1 Agtrap Agxt2 Ahctf1 Ahcyl1 Ahcyl2
Ahdc1 Ahnak2 Ahsa1 Ahsa2 Ahsp Aida Aif1 Aif1l Aifm2 Aimp1 Aimp2 Aip Airim Ak4 Ak6 Akap1 Akap10 Akap11 Akap12 Akap13 Akap17a Akap6 Akap7 Akap8 Akap8l
Akap9 Aknad1 Akr1a1 Akr1b10 Akr1b15 Akr1b7 Akr1c14 Akr1c3l1 Akr1c8 Akr1e2 Akr7a2 Akr7a3 Akt1 Akt1s1 Akt2 Akt3 Aktip Alad Alas1 Albfm1 Alcam Aldh16a1 Aldh18a1-2 Aldh1a2 Aldh1a3
Aldh1a7 Aldh1b1 Aldh1l2 Aldh3a1 Aldh3a2 Aldh3b1 Aldh5a1 Aldh8a1 Aldoart2 Aldob Aldoc Alg11 Alg13 Alg14 Alg2 Alg5 Alkbh1 Alkbh3 Alkbh5 Alkbh7 Alox12 Alox15 Alox5 Alox5ap Alpk2
Alpk3 Alpl Alyref Amacr Ambp Amdhd2 Amfr Ampd1 Ampd2 Ampd3 Amph Amt Amy1 Amz2 Anapc1 Anapc2 Anapc4 Anapc5 Anapc7 Angel2 Angpt1 Angptl2 Ank2 Ank3 Ankfy1
Ankh Ankhd1 Ankib1 Ankle2 Ankmy2 Ankrd1 Ankrd13a Ankrd17 Ankrd26 Ankrd28 Ankrd40 Ankrd44 Ankrd46 Ankrd50 Ankrd52 Ankrd54 Anks1a Anks1b Ankub1 Ankzf1 Ano10 Ano6 Anp32a Anp32b Anp32e
Anpep Antkmt Antxr2 Anxa4 Anxa7 Anxa9 Aoc3 Aox1 Aox2 Aox4 Ap1ar Ap1b1 Ap1g2 Ap1m1 Ap1s1 Ap1s2 Ap2a1 Ap2a2 Ap2m1 Ap2s1 Ap3b1 Ap3b2 Ap3d1 Ap3m1 Ap3m2
Ap3s1 Ap3s2 Ap4e1 Ap4m1 Ap4s1 Apaf1 Apba1 Apba3 Apbb1 Apbb1ip Apbb2 Apc Apcs Apeh Apex1 Api5 Apip Aplf Aplp2 Apmap Apoa2 Apob Apobec2 Apoc1 Apoc2
Apoc3 Apoc4 Apol11a Apol7bl1 Apol9a Apom Apon Apoo Apool App Appbp2 Appl1 Appl2 Aprt Aqp1 Aqr Ar Araf Arap1 Arap3 Arb2a Arcn1 Arf2 Arf3 Arf4
Arf5 Arf6 Arfgap1 Arfgap2 Arfgap3 Arfgef1 Arfgef2 Arfip1 Arfip2 Arfrp1 Arglu1 Arhgap10 Arhgap12 Arhgap17 Arhgap18 Arhgap21 Arhgap23 Arhgap24 Arhgap25 Arhgap26 Arhgap29 Arhgap31 Arhgap35 Arhgap44 Arhgap45
Arhgap5 Arhgap6 Arhgdib Arhgef1 Arhgef10 Arhgef10l Arhgef11 Arhgef12 Arhgef15 Arhgef17 Arhgef18 Arhgef2 Arhgef37 Arhgef40 Arhgef6 Arhgef7 Arid1a Arid1b Arih1 Arih2 Ark2n Arl1 Arl10 Arl15 Arl2
Arl2bp Arl3 Arl5a Arl6 Arl6ip1 Arl6ip4 Arl6ip5 Arl6ip6 Arl8a Arl8b Arln Armc1 Armc10 Armc6 Armc8 Armc9 Armcx2 Armcx3 Armh3 Arpc1a Arpc1b Arpc2 Arpc3 Arpc4 Arpc5
Arpc5l Arpin Arpp19 Arrb1 Arrb2 Arsa Arsb Arsk Arsl Art1 Art3 Art4 Arvcf As3mt Asah1 Asap1 Asap2 Asb12 Asb13 Asb2 Asb6 Asb9 Ascc1 Ascc2 Ascc3
Asf1a Ash1l Ash2l Asl Asmtl Asns Asnsd1 Aspa Asph Aspn Aspscr1 Asrgl1 Ass1 Atad1 Atad3a Atat1 Ate1 Atf7 Atf7ip Atg10 Atg101 Atg12 Atg13 Atg16l1 Atg2a
Atg2b Atg3 Atg4b Atg5 Atg7 Atg9a Atl1 Atl2 Atl3 Atm Atox1 Atp11a Atp11b Atp11c Atp12a Atp13a1 Atp1a3 Atp1a4 Atp1b2 Atp1b3 Atp1b4 Atp23 Atp2a1 Atp2a3 Atp2b1
Atp2b2 Atp2b3 Atp2b4 Atp2c1 Atp5if1 Atp5mc1 Atp6ap1 Atp6ap2 Atp6v0a1 Atp6v0d1 Atp6v1a Atp6v1b2 Atp6v1c1 Atp6v1d Atp6v1e1 Atp6v1f Atp6v1g1 Atp6v1g2 Atp6v1h Atp7a Atp7b Atp8a1 Atp9a Atp9b Atpaf1
Atpaf2 Atpsckmt Atrn Atxn10 Atxn1l Atxn2 Atxn2l Atxn3 Atxn7 Auh Aup1 Aven Avil Avl9 Axl Azgp1 B2m B3gat3 B3glct B3gnt2 B4galt1 B4galt4 Babam1 Babam2 Bacc1
Bag1 Bag2 Bag5 Bag6 Bahcc1 Baiap2 Bak1 Banf1 Bank1 Bax Baz1b Bbs1 Bcam Bcap29 Bcap31 Bcar1 Bcas2 Bcat1 Bcat2 Bccip Bche Bckdha Bckdhb Bckdk Bcl10
Bcl2 Bcl2l13 Bcl7b Bcl9l Bcs1l Bdh1 Bdh2 Becn1 Bet1 Bet1l Bfar Bgn Bicd1 Bicd2 Bid Bin1 Bin2 Bin3 Birc2 Birc6 Bkgd Bles03 Blmh Bloc1s1 Bloc1s2
Bloc1s3 Bloc1s4 Bloc1s5 Bloc1s6 Bltp2 Bltp3a Bltp3b Blvra Bmal1 Bmp1 Bmp2k Bmpr1a Bms1 Bnip1 Bnip3 Bnip3l Bod1 Bod1l1 Bola1 Bola2 Bola3 Borcs5 Borcs6 Borcs7 Bpgm
Bphl Bpi Bpnt1 Braf Brap Brcc3 Brd3 Brd4 Bri3bp Brix1 Brk1 Brox Brpf1 Brpf3 Bsdc1 Bsg Bst1 Bst2 Btaf1 Btbd1 Btbd9 Btd Btf3 Btf3l4 Btk
Btnl9 Bub3 Bud31 Bysl Bzw1 Bzw2 C10h17orf75 C10h5orf15 C11h3orf38 C12h12orf43 C13h1orf116 C13h2orf76 C16h10orf71 C17h5orf24 C18h18orf32 C18h5orf63 C19h19orf53 C19h1orf198 C1galt1c1 C1h11orf58 C1h15orf40 C1h19orf12 C1h19orf33 C1h19orf47 C1qa
C1qb C1qbp C1qc C1qtnf2 C1qtnf3 C1qtnf7 C1qtnf9 C1r C1s C2 C20h6orf136 C2cd2 C2cd2l C2cd5 C3h9orf78 C4a C4bpa C4bpb C5 C5h1orf174 C5h1orf50 C6 C6h14orf180 C7 C7h19orf25
C7h8orf33 C7h8orf82 C8a C8b C8g C8h15orf61 C9 C9h2orf69 C9orf72 Ca14 Ca3 Ca4 Ca5b Ca8 Cab39 Cab39l Cacfd1 Cacna1c Cacna2d1 Cacna2d2 Cacnb2 Cacnb3 Cacng6 Cacul1 Cacybp
Cad Cadm1 Cadm2 Cadm3 Cadm4 Cadps Calb1 Calcoco1 Calcrl Cald1 Calhm2 Calu Camk1 Camk1d Camk2b Camk2d Camk2g Camlg Camp Camsap1 Camsap2 Camta2 Cand2 Cant1 Cap1
Capg Capn1 Capn2 Capn5 Capn6 Capn7 Caprin1 Capza1 Capza2 Capzb Card19 Card6 Carhsp1 Carm1 Carmil1 Carnmt1 Carns1 Cars1 Cars2 Casc3 Cask Caskin2 Casp1 Casp2 Casp3
Casp6 Casp7 Casp8 Casp9 Cass4 Cast Castor1 Castor2 Casz1 Cav2 Cav3 Cavin3 Cavin4 Cbfb Cbl Cbr1 Cbr3 Cbr4 Cbx1 Cbx3 Cbx5 Cby2 Cc2d1a Cc2d1b Ccar1
Ccar2 Ccdc102a Ccdc12 Ccdc124 Ccdc127 Ccdc134 Ccdc150 Ccdc167 Ccdc186 Ccdc22 Ccdc25 Ccdc28a Ccdc43 Ccdc47 Ccdc50 Ccdc51 Ccdc6 Ccdc63 Ccdc69 Ccdc85a Ccdc86 Ccdc88a Ccdc9 Ccdc90b Ccdc91
Ccdc92 Ccdc93 Ccdc97 Ccdc9b Ccl9 Ccm2 Ccn2 Ccnd2 Ccnd3 Ccndbp1 Ccnh Ccnk Ccnt1 Ccny Ccpg1 Ccr1 Ccs Ccz1 Cd109 Cd14 Cd151 Cd163 Cd1d1 Cd200 Cd226
Cd274 Cd276 Cd2ap Cd2bp2 Cd300lg Cd302 Cd34 Cd36l1 Cd38 Cd44 Cd47 Cd48 Cd55 Cd59b Cd5l Cd68 Cd74 Cd81 Cd82 Cd9 Cd99 Cd99l2 Cdadc1 Cdan1 Cdc123
Cdc16 Cdc23 Cdc26 Cdc27 Cdc34 Cdc37 Cdc37l1 Cdc40 Cdc42 Cdc42bpa Cdc42bpb Cdc42ep1 Cdc42ep4 Cdc50a Cdc5l Cdc73 Cdh11 Cdh16 Cdh19 Cdh2 Cdh5 Cdip1 Cdipt Cdk11b Cdk13
Cdk14 Cdk16 Cdk19 Cdk2 Cdk2ap1 Cdk4 Cdk5 Cdk5rap1 Cdk5rap3 Cdk6 Cdk9 Cdkn1b Cdkn2aip Cdkn2c Cdnf Cdr2l Cds2 Cdv3 Cebpzos Celf1 Celf2 Cemip2 Cend1 Cenpe Cenpf
Cenpv Cep131 Cep170 Cep170b Cep192 Cep43 Cep68 Cep83 Cep85 Cept1 Cers2 Cers4 Cers5 Cert1 Ces1a Ces1d Ces2b Cetn1 Cetn2 Cfap20 Cfap263 Cfap298 Cfap36 Cfap46 Cfap53
Cfap58 Cfap65 Cfap69 Cfb Cfb-2 Cfd Cfdp1 Cfhr1 Cfhr2 Cfhr4 Cfi Cfp Cggbp1 Cgn Cgnl1 Champ1 Chchd1 Chchd10 Chchd2l2 Chchd3 Chchd4-ps1 Chchd5 Chchd6 Chchd7 Chd4
Chek1 Cherp Chid1 Chit1 Chkb Chl1 Chm Chmp1a Chmp1b2 Chmp2a Chmp2b Chmp3 Chmp4b Chmp4bl1 Chmp5 Chmp6 Chmp7 Chn1 Chordc1 Chp1 Chpt1 Chrac1 Chrm2 Chtopl1 Chuk
Ciao1 Ciao2a Ciao2b Ciao3 Ciapin1 Cib1 Cibar1 Cic Cidea Cilk1 Cilp Cirbp Cisd2 Cisd3 Cited1 Ciz1 Ckap4 Ckap5 Ckmt1 Clasp1 Clasp2 Clcc1 Clcn3 Clcn7 Clec10a
Clec11a Clec14a Clec16a Clec1b Clec2g Clec3b Clec4f Clic1 Clic2 Clic3 Clic5 Clint1 Clip1 Clip2 Cln6 Clns1a Clpb Clpp Clptm1 Clptm1l Clpx Clstn2 Clta Cltb Cluh
Clybl Cma1 Cmas Cmbl Cmc1 Cmc2 Cmklr1 Cmpk1 Cmpk2 Cmtm3 Cmtm4 Cmtr1 Cnbp Cndp1 Cndp2 Cnep1r1 Cnih4 Cnksr1 Cnksr2 Cnn1 Cnn2 Cnn3 Cnnm3 Cnnm4 Cnot1
Cnot10 Cnot11 Cnot12 Cnot2 Cnot3 Cnot4 Cnot7 Cnot9 Cnp Cnpy2 Cnpy3 Cnpy4 Cnrip1 Cnst Cntf Cntfr Cntn1 Cntnap1 Coa3 Coa4 Coa5 Coa7 Coa8 Coasy Cobl
Cobll1 Cog1 Cog2 Cog3 Cog4 Cog5 Cog6 Cog7 Cog8 Col15a1 Col18a1 Col1a1 Col1a2 Col2a1 Col3a1 Col4a2 Col4a5 Col5a2 Col6a2 Col6a6 Colec12 Colgalt1 Commd1 Commd10 Commd2
Commd3 Commd4 Commd5 Commd6 Commd7 Commd8 Commd9 Comt Comtd1 Cop1 Copb1 Copb2 Cope Copg1 Copg2 Coprs Cops2 Cops3 Cops4 Cops5 Cops6 Cops7a Cops7b Cops8 Cops9
Copz1 Copz2 Coq10a Coq10b Coq2 Coq3 Coq4 Coq5 Coq6 Coq7 Coq8b Corin Coro1a Coro1b Coro1c Coro6 Coro7 Coro7-2 Cotl1 Cox10 Cox11 Cox14 Cox15 Cox16 Cox17
Cox18 Cox19 Cox20 Cox4i2 Cox6a1 Cox6a2 Cox7a1 Cox7a2l Cox7b Cox7c Cox8b Coxfa4l2 Coxfa4l3 Cpa3 Cpb2 Cpd Cpe Cpeb2 Cpeb4 Cplx2 Cpn1 Cpn2 Cpne2 Cpne3 Cpne4
Cpne6 Cpne7 Cpne8 Cpox Cpped1 Cpq Cpsf1 Cpsf2 Cpsf3 Cpsf4 Cpsf6 Cpsf7 Cpt1a Cpxm1 Cr1l Crabp2 Cradd Crbn Creb1 Creb5 Crebbp Creg1 Creld1 Creld2 Crip1
Crk Crkl Crlf3 Crls1 Crmp1 Crnkl1 Crocc Crot Crppa Crtc1 Crtc2 Crybb1 Crybg3 Cryl1 Crym Cryz Cryzl1 Csad Csdc2 Csde1 Csf1r Csgalnact2 Csk Csn1s1 Csnk1a1
Csnk1d Csnk1e Csnk1g1 Csnk1g3 Csnk2a1 Csnk2a2 Csnk2b Cspg4 Csrp1 Csrp2 Cst3 Cstb Cstf1 Cstf2 Cstf2t Ctbp1 Ctbp2 Ctbs Ctc1 Ctcf Ctdp1 Ctdsp1 Ctdspl2 Ctf1 Cth
Ctif Ctla2a Ctnna2 Ctnna3 Ctnnal1 Ctnnb1 Ctnnbip1 Ctnnbl1 Ctnnd1 Ctps1 Ctps2 Ctr9 Ctsa Ctsb Ctsc Ctsf Ctsh Ctsl Ctss Ctsz Cttn-2 Cttnbp2nl Cubn Cuedc1 Cul1
Cul2 Cul3 Cul4a Cul4b Cul5 Cul7 Cul9 Cuta Cutc Cux1 Cwc15 Cwc22 Cwc27 Cwf19l1 Cx3cl1 Cxadr Cxhxorf38 Cyb561d2 Cyb5a Cyb5b Cyb5r1 Cyb5r3 Cyb5r4 Cyba Cybb
Cybc1 Cyc1 Cyfip1 Cygb Cyld Cyp20a1 Cyp27a1 Cyp2c23 Cyp2d4 Cyp2t1 Cyp2u1 Cyp4a2 Cyp4b1 Cyp4f5 Cyp4f6 Cyp4v3 Cyp51 Cyria Cyrib Cys1 Cyth1 Czib D2hgdh D3Z874_RAT D3Z942_RAT
D3ZA49_RAT D3ZAS1_RAT D3ZBB2_RAT D3ZC89_RAT D3ZDY6_RAT D3ZEN2_RAT D3ZFF8_RAT D3ZHM9_RAT D3ZL40_RAT D3ZME3_RAT D3ZNM1_RAT D3ZP59_RAT D3ZPV5_RAT D3ZQT0_RAT D3ZSF9_RAT D3ZU48_RAT D3ZX87_RAT D3ZZ08_RAT D4A201_RAT D4A3D1_RAT D4ACR1_RAT D4ACX1_RAT D4ADM5_RAT D4AE02_RAT Daam1
Dab2 Dab2ip Dach2 Dad1 Dag1 Daglb Dap Dap3 Dapk2 Dapk3 Dars1 Dars2 Dazap1 Dbh Dbn1 Dbndd2 Dbnl Dbr1 Dcaf1 Dcaf11 Dcaf13 Dcaf5 Dcaf6 Dcaf7 Dcaf8
Dcakd Dcbld2 Dchs1 Dcn Dcp1a Dcph1 Dcps Dctn3 Dctn4 Dctn5 Dctn6 Dcun1d1 Dcun1d2-2 Dcun1d3 Dcxr Ddah1 Ddah2 Ddb1 Ddc Ddhd1 Ddhd2 Ddi2 Ddo Ddost Ddr1
Ddr2 Ddrgk1 Ddx1 Ddx17 Ddx18 Ddx19a Ddx20 Ddx21 Ddx23 Ddx25 Ddx28 Ddx39a Ddx39b Ddx3x Ddx3y Ddx4 Ddx41 Ddx42 Ddx46 Ddx47 Ddx5 Ddx50 Ddx56 Ddx6 Degs1
Dek Dennd10 Dennd1b Dennd2b Dennd3 Dennd4b Dennd4c Dennd5a Dennd5b Denr Depdc5 Deptor Dera Derl1 Deup1 Dffa Dffb Dgat1 Dgka Dgkh Dgkz Dglucy Dguok Dhcr24 Dhfr
Dhodh Dhps Dhrs1 Dhrs11 Dhrs13 Dhrs3 Dhrs4 Dhrs7 Dhrs7b Dhrs7c Dhrs7l1 Dhrs9 Dhrsx Dhtkd1 Dhx15 Dhx16 Dhx29 Dhx30 Dhx32 Dhx36 Dhx38 Dhx57 Dhx58 Dhx8 Dhx9
Diablo Diaph1 Diaph2 Dido1 Dimt1 Dip2a Dip2b Dip2c Dipk2a Dis3 Dis3l2 Dkc1 Dkk3 Dlc1 Dlg1 Dlg2 Dlgap4 Dmac1 Dmac2 Dmac2l Dmap1 Dmpk Dmtn Dmxl1 Dmxl2
Dnaaf10 Dnaaf5 Dnah6 Dnaja1 Dnaja2 Dnaja3 Dnaja4 Dnajb1 Dnajb11 Dnajb12 Dnajb2 Dnajb4 Dnajb5 Dnajb6 Dnajb9 Dnajc1 Dnajc10 Dnajc11 Dnajc13 Dnajc15 Dnajc16 Dnajc17 Dnajc19 Dnajc2 Dnajc21
Dnajc25 Dnajc28 Dnajc3 Dnajc30 Dnajc4 Dnajc5 Dnajc7 Dnajc8 Dnajc9 Dnal1 Dnase1l1 Dnase2 Dnlz Dnm1 Dnm3 Dnmbp Dnmt1 Dnph1 Dnttip2 Dock1 Dock11 Dock5 Dock6 Dock7 Dock8
Dock9 Dohh Dok7 Dpagt1 Dpep1 Dpep2 Dpf2 Dpf3 Dph1 Dph2 Dph5 Dph6 Dpm1 Dpm3 Dpp3 Dpp4 Dpp7 Dpp8 Dpp9 Dpt Dpy19l1 Dpy30 Dpyd Dpysl5 Dr1
Drap1 Drc9 Drg1 Drg2 Dsc2 Dsg2 Dst Dstl1 Dstyk Dtd1 Dtd2 Dtna Dtnb Dtnbp1 Dtx3l Dtymk Dus3l Dus4l Dusp12 Dusp19 Dusp22 Dusp23 Dusp28 Dusp3 Dut
Dvl3 Dym Dync1i2 Dync1li1 Dync1li2 Dync2h1 Dync2i2 Dynll1 Dynll2 Dynlrb1 Dynlt1 Dynlt3 Dyrk1a Dyrk1b Dyrk2 E2f4 E4f1 E9PSU8_RAT E9PU78_RAT Ears2 Ebag9 Ebf3 Ebpl Ece1 Echdc1
Echdc2 Echdc3 Ecm1 Ecpas Ecscr Ecsit Edc3 Edc4 Edem3 Edf1 Ednra Eea1 Eef1akmt1 Eef1akmt2 Eef1b2 Eef1e1 Eef2k Eefsec Eepd1 Efcab14 Efemp1 Efemp2 Efhd2 Efl1 Efnb1
Efr3a Eftud2 Egflam Egfr Egln1 Ehbp1 Ehbp1l1 Ehd3 Ehhadh Ehmt2 Ei24 Eif1 Eif1a Eif1ad Eif1ax Eif1b Eif2a Eif2ak2 Eif2b1 Eif2b2 Eif2b3 Eif2b4 Eif2b5 Eif2d Eif2s1
Eif2s2 Eif2s3 Eif3a Eif3b Eif3c Eif3d Eif3el1 Eif3f Eif3g Eif3i Eif3j Eif3k Eif3l Eif3m Eif4a1 Eif4a3 Eif4b Eif4e Eif4e3 Eif4ebp1 Eif4ebp2 Eif4enif1 Eif4g1 Eif4g2 Eif4g3
Eif4h Eif5 Eif5a2 Eif5b Eif6 Eipr1 Elac2 Elane Elavl1 Elmo1 Elmo2 Elmod2 Eln Eloa Elob Eloc Elovl1 Elp1 Elp2 Elp3 Elp4-ps1 Elp5 Elp6 Emb Emc1
Emc10 Emc2 Emc3 Emc4 Emc6 Emc7 Emc8 Emcn Emd Emg1 Emilin1 Emilin2 Eml1 Eml2 Eml3 Eml4 Enah Endod1 Endog Eng Engase Eno2 Enoph1 Enpep Enpp1
Enpp3 Enpp4 Enpp5 Ensa ENSRNOP00000041638 ENSRNOP00000048585 ENSRNOP00000051312 ENSRNOP00000057113 ENSRNOP00000057378 ENSRNOP00000060200 ENSRNOP00000066652 ENSRNOP00000066904 ENSRNOP00000067503 ENSRNOP00000067532 ENSRNOP00000067859 ENSRNOP00000070960 Entpd1 Entpd2 Entpd5 Entpd6 Entrep1 Eny2 Eogt Ep400 Epb41
Epb41l1 Epb41l3 Epb42 Epdr1 Epha2 Epha4 Ephb4 Ephx1 Ephx2 Epm2a Epm2aip1 Epn1 Epn2 Epn3 Eps15 Eps15l1 Eps8 Eral1 Erap1 Erbin Erc1 Erg Ergic1 Ergic3 Erh
Eri3 Erlec1 Erlin1 Erlin2 Ermp1 Ero1a Ero1b Erp29 Erp44 Esam Esf1 Esrra Esyt1 Esyt2 Etf1 Etfbkmt Etfrf1 Ethe1 Etl4 Eva1a Eva1b Evi2b Evi5 Evi5l Evl
Evpl Ewsr1 Exd2 Exoc1 Exoc2 Exoc3 Exoc3l4 Exoc4 Exoc5 Exoc6 Exoc6b Exoc7 Exoc8 Exog Exosc1 Exosc10 Exosc2 Exosc3 Exosc4 Exosc5 Exosc6 Exosc7 Exosc9 Ext2 Extl3
Ezr F10 F11 F11r F12 F13a1 F13b F1LT30_RAT F1LTY5_RAT F1LU03_RAT F1LUV3_RAT F1LVN3_RAT F1LWD0_RAT F1LWK7_RAT F1LXY6_RAT F1LYI5_RAT F1LZ11_RAT F1LZY6_RAT F1M195_RAT F1M1P0_RAT F1M265_RAT F1M3U4_RAT F1M3X3_RAT F1M3Y3_RAT F1M4R1_RAT
F1M5L5_RAT F1M5X4_RAT F1M663_RAT F1M7L9_RAT F1M861_RAT F1M8P6_RAT F1M9V3_RAT F1MAE7_RAT F1MAS3_RAT F2 F5 F8a1 F9 Faahl Faap100 Fadd Fads2 Fads3 Fads6 Faf1 Faf2 Fah Fahd1 Fahd2a Faim
Fam107b Fam110b Fam114a1 Fam120a Fam120b Fam120c Fam13c Fam151b Fam162a Fam169a Fam171a1 Fam174b Fam177a1 Fam184a Fam185a Fam20b Fam219b Fam234b Fam241b-ps1 Fam32a Fam3a Fam3c Fam50a Fam53c Fam76b
Fam89b Fam91a1 Fam98a Fam98c Far1 Farp1 Farp2 Fars2 Farsa Farsb Fasn Fastk Fastkd2 Fat1 Fbl Fblim1 Fbll1 Fbln1 Fbln2 Fbln5 Fbp1 Fbxl17 Fbxl20 Fbxl22 Fbxl4
Fbxl8 Fbxo22 Fbxo3 Fbxo30 Fbxo38 Fbxo4 Fbxo40 Fbxo6 Fbxo7 Fbxw11 Fbxw17 Fbxw2 Fbxw5 Fcamr Fcer1g Fcgrt Fcho2 Fchsd2 Fcna Fcnb Fcsk Fdft1 Fdps Fdx1 Fdx2
Fdxr Fech Fem1a Fen1 Fer Fer1l5 Fermt2 Fermt3 Ferry3 Fez2 Fgd5 Fgf1 Fgf12 Fgf13 Fgfr1 Fgfr1op2 Fggy Fgl2 Fhip1b Fhip2a Fhip2b Fhl2 Fhl3 Fhod1 Fhod3
Fig4 Filip1 Filip1l Fip1l1 Fis1 Fitm1 Fitm2 Fkbp10 Fkbp14 Fkbp15 Fkbp1b Fkbp2 Fkbp3 Fkbp4 Fkbp5 Fkbp7 Fkbp8 Fkbp9 Flad1 Flcn Flii Flnb Flot1 Flot2 Fmc1
Fmnl1 Fmnl3 Fmo1 Fmo3 Fmod Fmr1 Fn1 Fn3k Fn3krp Fnbp1 Fnbp1l Fnbp4 Fndc1 Fndc3a Fndc3b Fnta Fntb Focad Foxj2 Foxj3 Foxk1 Foxo1 Foxo3 Foxred1 Fpgt
Fras1 Frg1 Frmd4b Frmd5 Frmd8 Fry Fryl Fsd1l Fsd2 Fstl1 Fth1 Fto Ftsj3 Fubp1 Fubp3 Fuca1 Fuca2 Fundc1 Fundc2 Fuom Furin Fus Fut8 Fxn Fxr1
Fxr2 Fxyd1 Fxyd2 Fxyd6 Fyb1 Fyb2 Fyco1 Fyn Fyttd1 G3bp1 G3bp2 G3V9J1_RAT G4 G6pd Gaa Gab1 Gab2 Gabarap Gabarapl1 Gabpa Gabpb1 Gabpb2 Gadd45gip1 Gak Gale
Galk1 Galk2 Galm Galns Galnt1 Galnt10 Galnt18 Galnt2 Galnt5 Galt Gamt Gan Ganab Ganc Gap43 Gapdhs Gapvd1 Gar1 Gars1 Gart Gas1 Gas6 Gas7 Gask1b Gata6
Gatad2a Gatad2b Gatb Gatc Gatd1 Gatm Gba1 Gba2 Gbe1 Gbf1 Gbp1 Gbp2 Gbp4 Gbp5 Gbp6 Gbp7 Gca Gcat Gcc1 Gcc2 Gcdh Gchfr Gclc Gclm Gcn1
Gcsh Gdap2 Gde1 Gdpd1 Gemin5 Get1 Get3 Get4 Gfer Gfm1 Gfm2 Gfod1 Gfpt1 Gfpt2 Gfra1 Gfra2 Gfus Gga1 Gga2 Gga3 Ggact Ggct Ggcx Ggh Ggps1
Ggt1 Ghdc Ghitm Ghr Gid8 Gigyf1 Gigyf2 Gimap1 Gimap4 Gimap7 Gimap8 Gimap9 Gipc1 Gipc2 Gipc3 Git1 Git2 Gja1 Gk Gkap1 Gla Glb1 Glg1 Glipr2 Glmn
Glod4 Glod5 Glrx Glrx2 Glrx3 Glrx5 Gls Gls2 Gltp Glul Glyat Glycam1 Glyctk Glyr1 Gm2a Gmds Gmeb1 Gmfb Gmfg Gmppa Gmppb Gmpr Gmpr2 Gmps Gna11
Gna12 Gna13 Gnai1 Gnai3 Gnal Gnao1 Gnaq Gnas-2 Gnaz Gnb2 Gnb3 Gnb4 Gnb5 Gne Gng10 Gng11 Gng12 Gng2 Gng3 Gngt2 Gnl1 Gnl3 Gnl3l Gnpat Gnpda1
Gnpda2 Gnpnat1 Gnptg Gns Golga1 Golga2 Golga3 Golga4 Golga5 Golga7 Golgb1 Golim4 Golm1 Golph3 Golph3l Golt1b Gon7 Gopc Gorab Gorasp1 Gorasp2 Gosr1 Gosr2 Gp1ba Gp1bb
Gp5 Gp9 Gpaa1 Gpalpp1 Gpam Gpat3 Gpat4 Gpatch11 Gpc1 Gpc4 Gpc6 Gpcpd1 Gpd1 Gpd1l Gpd2 Gphn Gphra Gpihbp1 Gpkow Gpld1 Gpm6a Gpn1 Gpr107 Gpr108 Gpr161
Gprc5b Gprin3 Gps1 Gpsm1 Gpsm3 Gpt Gpx4 Gpx6 Gpx7 Gpx8 Gramd2b Gramd4 Grb10 Grb14 Grb2 Grcc10 Grhpr Gria3 Gripap1 Grk2 Grk4 Grk5 Grk6 Grn Grpel1
Grsf1 Grwd1 Gsdmd Gsk3a Gsk3b Gspt1 Gsr Gss Gsta1 Gsta2 Gsta3l1 Gsta4 Gsta5 Gsta6 Gstk1 Gstm1 Gstm2 Gstm3 Gstm4 Gsto1 Gstt1 Gstt2 Gstt3 Gstz1 Gtf2a1
Gtf2a2 Gtf2b Gtf2e2 Gtf2f1 Gtf2f2 Gtf2h3 Gtf2i Gtf3c1 Gtf3c2 Gtf3c3 Gtf3c4 Gtf3c5 Gtpbp1 Gtpbp3 Gtpbp4 Gtpbp6 Gtpbp8 Gucy1a1 Gucy1a2 Gucy1b1 Guf1 Guk1 Gulp1 Gusb Gxylt1
Gyg1 Gypc Gys1 Gzmf H1f1 H1f10 H1f5 H2ac12 H2az2 H2bc27 H2bc9 H3c1-2 H4f3 H6pd Habp4 Hacd1 Hacd2 Hacd3 Hacl1 Hacl2 Hagh Hamp Hao2 Hapln1 Hars1
Hars2 Hat1 Hax1 Hba-a2 Hbe1 Hbe2 Hbq1b Hbs1l Hccs Hcfc1 Hcfc2 Hcls1 Hcn4 Hdac1 Hdac2 Hdac3 Hdac4 Hdac5 Hdac6-2 Hdac7 Hddc2 Hddc3 Hdgf Hdgfl2 Hdgfl3
Hdhd2 Hdhd3 Hdhd5 Hdlbp Hdlbpl2 Heatr3 Heatr5a Heatr5b Heatr6 Hebp1 Hebp2 Hectd1 Hectd3 Hectd4 Heg1 Helb Hemk2 Heph Herc1 Herc2 Herc3 Herc4 Herpud1 Hexa Hexb
Hexim1 Hgd Hgfac Hgh1 Hgs Hgsnat Hhatl Hibch Hic1 Hid1 Hif1an Higd1a Higd1c Higd2a Hikeshi Hint2 Hint3 Hip1 Hip1r Hlcs Hm13 Hmbs Hmg20a Hmga1 Hmgb2-2
Hmgb3-2 Hmgcl Hmgcs1 Hmgcs2 Hmgn1 Hmgn2 Hmgn3 Hmgn5 Hmox1 Hmox2 Hnmt Hnrnpa0 Hnrnpa1 Hnrnpab Hnrnpc Hnrnpd Hnrnpdl Hnrnpf Hnrnph1 Hnrnph2 Hnrnph3 Hnrnpl Hnrnpll Hnrnpm Hnrnpr
Hnrnpul1 Hnrnpul2 Hoga1 Homer1 Homer2 Homer3 Hook1 Hopx Hormad2 Hoxb5 Hp1bp3 Hpcal1 Hpcal4 Hps6 Hpse Hras Hs1bp3 Hsbp1 Hscb Hsd11b1 Hsd17b11 Hsd17b12 Hsd17b4 Hsd17b8 Hsdl1
Hspa12a Hspa12b Hspa13 Hspa14 Hspa1a Hspa2 Hspa4l Hspb3 Hspb7 Hspb8 Hspbp1 Hsph1 Htatip2 Htatsf1 Htra1 Htra2 Htra3 Htt Huwe1 HVR01_RAT Hyal2 Hycc1 Hyi Hykk Hyou1
Hypk Iah1 Iars1 Iars2 Iba57 Ica1 Icam1 Icam2 Ice1 Icmt Icoslg Ide Idh1 Idi1 Idua Ifgga2l1 Ifi35 Ifi47 Ifih1 Ifit1 Ifit1bl Ifit2 Ifit3 Ifitm1 Ifitm2
Ifitm3 Ifngr1 Ifnl3 Ift140 Ift25 Ift27 Igbp1 Igf1 Igf1r Igf2r Igfals Igfbp3 Igfbp4 Igfbp5 Igfbp7 Igh-6 Ighm Ighmbp2 Igkvl15 Igsf1 Igsf3 Igsf8 Igtp Ikbip Ikbkb
Ikbkg Il11ra1 Il16 Il1rap Il33 Il4r Il6st Ilf2 Ilf3 Ilk Ilkap Ilrun Immp1l Impa1 Impa2 Impact Impdh1 Impdh2 Impg1 Ina Inf2 Inhca Inip Inpp1 Inpp4a
Inpp4b Inpp5a Inpp5d Inpp5f Inpp5j Inpp5k Inppl1 Insr Ints11 Ints12 Ints13 Ints14 Ints3 Ints4 Ints5 Ints6 Ints7 Ints9 Ipo11 Ipo13 Ipo4 Ipo5 Ipo7 Ipo9 Ipp
Iqcb1 Iqgap1 Iqgap2 Iqsec1 Irag1 Irak1 Ireb2 Irf2bp1 Irf2bp2 Irf2bpl Irf3 Irf9 Irgm Irgq Irs1 Isca1 Isca2 Iscu Isg15 Islr Isoc1 Isoc2a Isoc2b Ist1 Isy1
Isyna1 Itch Itfg1 Itfg2 Itga1 Itga2 Itga2b Itga3 Itga5 Itga6 Itga7 Itga9 Itgad Itgal Itgav Itgax Itgb1 Itgb1bp1 Itgb1bp2 Itgb2 Itgb3 Itgb4 Itgbl1 Itih1 Itih2
Itm2b Itm2c Itpa Itpkb Itpr1 Itpr2 Itpr3 Itsn1 Itsn2 Ivns1abp Iws1 Jagn1 Jak1 Jak2 Jam2 Jam3 Jcad Jchain Jmjd1c Jmjd6 Jmjd7 Jmjd8 Jmy Josd2 Jph1
Jph2 Jpt1 Jpt2 Jun Jund KACB_RAT Kalrn Kank1 Kank2 Kank3 Kars1 Kat7 Katnb1 Kbtbd2 Kcmf1 Kcnip2 Kcnip3 Kcnj11 Kcnj2 Kcnj3 Kcnj5 Kcnj8 Kcnq1 Kctd10 Kctd12b
Kdm1a Kdm3b Kdm8 Kdsr Keap1 Khdc4 Khdrbs1 Khdrbs3 Khk Khnyn Khsrp Kiaa0319l Kiaa0930 Kiaa1191 Kidins220 Kif13a Kif13b Kif16b Kif1b Kif1c Kif21a Kif2a Kif3a Kif3b Kif5c
Kifap3 Kifbp Kitlg Klc1 Klc2 Klc4 Klhdc7a Klhdc8b Klhl13 Klhl22 Klhl24 Klhl31 Klhl40 Klhl41 Klhl7 Klhl9 Klkb1 Kmt2d Kng1 Kpna1 Kpna2 Kpna3 Kpna4 Kpna5 Kpna6
Kptn Kras Krit1 Krt1 Krt18 Krt19 Krt28 Krt7 Krt8 Krt82 Krt83 Krtcap2 Ktn1 Kyat1 Kyat3 L1cam L2hgdh L3hypdh Lacc1 Lactb Lactb2 Lage3 Lama4 Lama5 Lamb2
Lamp1 Lamp2 Lamtor1 Lamtor2 Lamtor3 Lamtor4 Lamtor5 Lancl1 Lancl2 Lancl3 Lap3 Larp1 Larp1b Larp4 Larp4b Larp7 Lars1 Lars2 Las1l Lasp1 Lbh Lbp Lbr Lcat Lclat1
Lcmt1 Lcp1 Lcp2 Ldaf1 Ldhd Ldlrap1 Lemd2 Lemd3 Leo1 Letmd1 Lgals3 Lgals3bp Lgals5 Lgals8 Lgals9 Lgalsl Lgmn Lgr6 Lhfpl2 Lhpp Lias Lifr Lig4 Lima1 Limch1
Limd1 Limd2 Lims1 Lims2 Lin28b Lin7c Lipa Lipe Lipt1 Lipt2 Lix1l Llgl1 Llgl2 Lman1 Lman2 Lmbrd1 Lmbrd2 Lmcd1 Lmf1 Lmf2 Lmnb2 Lmo7 Lmod1 Lmod2 Lmtk2
Lnpep-2 Lnpk Lnx2 LOC100360087 LOC100360095 LOC100909593 LOC100909833 LOC100910336 LOC100910370 LOC100910934 LOC100910990-2 LOC100911110 LOC100911361 LOC100911363 LOC100911374 LOC100911750 LOC100911874 LOC100912030 LOC100912375 LOC100912416 LOC102546963 LOC102555086 LOC102555377 LOC102555453-2 LOC103689956
LOC103689964 LOC103690022 LOC108348326 LOC108352003-2 LOC259246-2 LOC687780-2 Lonp2 Loxhd1 Loxl1 Lpar1 Lpcat1 Lpcat3 Lpgat1 Lpin1 Lpl Lpp Lrba Lrch1 Lrch3 Lrch4 Lrg1 Lrig1 Lrp1 Lrp2 Lrpap1
Lrrc1 Lrrc10 Lrrc14 Lrrc14b Lrrc17 Lrrc20 Lrrc32 Lrrc40 Lrrc46 Lrrc47 Lrrc4b Lrrc57 Lrrc58 Lrrc59 Lrrc7 Lrrc8a Lrrc8c Lrrc8d Lrrfip1 Lrrfip2 Lrrk2 Lrrn1 Lrrn4 Lrsam1 Lsamp
Lsg1 Lsm1 Lsm12 Lsm14a Lsm14b Lsm2 Lsm3 Lsm4 Lsm5 Lsm6 Lsm8 Lsmem1 Lsp1 Lta4h Ltbp1 Ltbp3 Ltbp4 Ltn1 Luc7l1 Luc7l2 Luc7l3 Luzp1 Lxn Ly6c Ly6g6f
Lyar Lyn Lypla1 Lypla2 Lyrm1 Lyrm2 Lyrm4 Lyrm7 Lyrm9 Lysmd1 Lysmd2 Lysmd3 Lyve1 Lyz2 Lzic Lztfl1 Lzts1 M0R3M3_RAT M0R3X7_RAT M0R4X3_RAT M0R4Z4_RAT M0R566_RAT M0R5W6_RAT M0R692_RAT M0R6W5_RAT
M0R789_RAT M0R9U2_RAT M0RA79_RAT M0RAD8_RAT M0RAR2_RAT M0RBD5_RAT M0RBK4_RAT M0RBP7_RAT M0RCU0_RAT Macc1 Macf1 Maco1 Macrod1 Macroh2a1 Macroh2a2 Mad1l1 Mad2l1 Maea Maf1 Maged1 Maged2 Magi1 Magi3 Magoh Magt1
Maip1 Mak16 Malsu1 Mamdc2 Man1a1 Man1a2 Man1c1 Man2a1 Man2a2 Man2b1 Man2b2 Man2c1 Manba Manbal Manf Maob Map1a Map1b Map1lc3a Map1lc3b Map1s Map2k1 Map2k2 Map2k4 Map2k6
Map3k2 Map3k20 Map3k4 Map3k5 Map3k7 Map4k2 Map4k4 Map4k5 Map6 Map7 Map7d1 Mapda Mapk1 Mapk12 Mapk14 Mapk15 Mapk1ip1l Mapk3 Mapk7 Mapk8 Mapk8ip3 Mapk9 Mapkap1 Mapkapk2 Mapkapk3
Mapre1 Mapre3 Mapt Marchf5 Marcks Mark1 Mark2 Mark3 Mars1 Mars2-2 Masp1 Masp2 Mast2 Mast4 Mat2a Mat2b Matn2 Matr3 Mavs Max Mbd1 Mbd2 Mbd3 Mbl1 Mbl2
Mblac2 Mbnl1 Mbnl2 Mboat7 Mcam Mcat Mcc Mcee Mcf2l Mcfd2 Mcm2 Mcm3 Mcm3ap Mcm4 Mcm6 Mcm7 Mcmbp Mcpt1l1 Mcrip1 Mcrip2 Mcts1 Mcu Mcur1 Mdc1 Mdn1
Mdp1 Me1 Me2 Me3 Mea1 Meaf6 Mecp2 Mecr Med1 Med11 Med12 Med14 Med17 Med20 Med23 Med29 Med31 Med4 Med9 Mef2a Mef2c Mef2d Megf11 Meis1 Memo1
Mep1a Mep1b Mepce Mesd Metap1 Metap1d Metap2 Mettl14 Mettl15 Mettl16 Mettl17 Mettl22 Mettl26 Mettl27 Mettl3 Mettl5 Mettl9 Mfap1a Mfap2 Mfap4 Mfap5 Mff Mfge8 Mfn1 Mfn2
Mfsd1 Mfsd6 Mgam Mgat2 MGC94199-2 Mgll Mgme1 Mgmt Mgp Mgrn1 Mgst1 Mgst3 Mia2 Mia3 Mib1 Mib2 Mical1 Mical2 Mical3 Micall1 Micos10 Micu1 Micu2 Micu3 Mid1
Mideas Mief1 Mief2 Mien1 Mier1 Mif4gd Miga2 Mims1 Mims2 Mindy1 Mindy2 Mink1 Minpp1 Mios Mipep Miso1 Mitd1 Mix23 Mkln1 Mknk1 Mkrn2 Mlec Mlf1 Mlf2 Mlh1
Mlip Mlkl Mllt1 Mlst8 Mlx Mlycd Mmaa Mmab Mme Mmel1 Mmgt1 Mmp15 Mmp2 Mmrn1 Mmrn2 Mms19 Mnat1 Mnda Mnmip1 Mob1a Mob2 Mob4 Mocs1 Mocs2 Mocs3
Mogs Mon1a Mon2 Morc2 Morc3 Morf4l1 Morf4l2 Mospd1l1 Mospd2 Mov10 Mpc1 Mpc2 Mpdu1 Mpdz Mphosph6 Mpi Mpig6b Mpo Mpp2 Mpp7 Mpped2 Mprip Mpv17 Mpz Mpzl1
Mras Mrc1 Mrc2 Mre11 Mrgbp Mri1 Mrm2 Mrm3 Mroh1 Mrpl1 Mrpl10 Mrpl11 Mrpl12 Mrpl13 Mrpl14 Mrpl15 Mrpl16 Mrpl17 Mrpl18 Mrpl19 Mrpl2 Mrpl20 Mrpl21 Mrpl22 Mrpl23
Mrpl24 Mrpl27 Mrpl28 Mrpl3 Mrpl30 Mrpl32 Mrpl33 Mrpl34 Mrpl35 Mrpl37 Mrpl38 Mrpl39 Mrpl4 Mrpl40 Mrpl41 Mrpl42 Mrpl43 Mrpl44 Mrpl45 Mrpl46 Mrpl47 Mrpl48 Mrpl49 Mrpl50 Mrpl51
Mrpl52 Mrpl53 Mrpl54 Mrpl55 Mrpl57 Mrpl58 Mrpl9 Mrps10 Mrps11 Mrps12 Mrps14 Mrps15 Mrps16 Mrps17 Mrps18a Mrps18b Mrps18c Mrps2 Mrps21 Mrps22 Mrps23 Mrps24 Mrps25 Mrps26 Mrps27
Mrps28 Mrps30 Mrps31 Mrps33 Mrps34 Mrps35 Mrps5 Mrps6 Mrps7 Mrps9 Mrrf Mrs2 Mrto4 Ms4a6bl1 Msantd4 Msh2 Msh6 Msi2 Msln Msmo1 Msra Msrb2 Msrb3 Mst1 Mst1r
Msto1 mt-Atp6 mt-Atp8 mt-Co1 mt-Co3 mt-Cytb mt-Nd1 mt-Nd2 mt-Nd3 mt-Nd4 mt-Nd5 Mt1a Mta1 Mta2 Mtap Mtarc2 Mtch1 Mtcl1 Mtdh Mterf2 Mtfmt Mtfp1 Mtfr1l Mtfr2 Mtg1
Mtg2 Mthfd1 Mthfd1-ps1 Mthfd1l Mthfd2l Mthfr Mthfs Mtif2 Mtif3 Mtm1 Mtmr1 Mtmr10 Mtmr12 Mtmr14 Mtmr2 Mtmr3 Mtmr6 Mtmr9 Mto1 Mtor Mtpap Mtpn Mtr Mtres1 Mtrex
Mtrf1 Mtrf1l Mtrr Mtss1 Mturn Mtus1 Mtus2 Mtx1 Mtx2 Mtx3 Mug2 Mul1 Mup4 Mus81 Mustn1 Mvb12a Mvb12b Mvd Mvk Mx2 Mxra7 Mxra8 Myadm Mybbp1a Mycbp
Mycbp2 Myct1 Myd88 Mydgf Myef2 Myg1 Myh10 Myh11 Myh14 Myh3 Myh7 Myh7b Myh8 Myh9-2 Myl1 Myl10 Myl12a Myl12b Myl2 Myl9 Mylk Myo10 Myo18a Myo18b Myo1b
Myo1c Myo6 Myo9b Myof Myom3 Myot Myoz2 Mypn Myzap Mzt1 Mzt2 N4bp1 Naa10 Naa15 Naa16 Naa20 Naa25 Naa30 Naa35 Naa38 Naa40 Naa50 Naalad2 Nab1 Nabp2
Nacc1 Nadk Nadk2 Nadsyn1 Nae1 Naf1 Naga Nagk Nampt Nanp Nans Nap1l1 Nap1l4 Nap1l5 Napa Napb Napepld Napg Naprt Nars1 Nars2 Nasp Nat1 Nat10 Nat14
Nat2 Nat8f4 Natd1 Nav1 Naxd Naxe Nbas Nbeal1 Nbeal2 Nbn Ncald Ncam1 Ncam2 Ncbp1 Ncbp2 Ncbp3 Ncdn Nceh1 Ncf1 Nck1 Nck2 Nckap1 Nckap1l Nckipsd Ncln
Ncoa1 Ncoa2 Ncoa5 Ncor1 Ncor2 Ncs1 Ncstn Ndc1 Ndc80 Nde1 Ndel1 Ndor1 Ndrg1 Ndrg4 Ndst1 Ndufa1 Ndufa11 Ndufa12 Ndufa3 Ndufa7 Ndufab1 Ndufaf1 Ndufaf3 Ndufaf4 Ndufaf5
Ndufaf6 Ndufaf7 Ndufaf8 Ndufb10 Ndufb11 Ndufb2 Ndufb3 Ndufb4 Ndufb5 Ndufb6 Ndufb7 Ndufb8 Ndufb9 Ndufc1 Ndufc2 Ndufs8 Ndufv3 Ndufv3-ps1 Necap1 Necap2 Nectin2 Nedd1 Nedd4 Nedd4l Nedd8
Nefh Nefl Nefm Nek7 Nek9 Nelfa Nelfb Nemf Nenf Neo1 Nes Neu1 Neu3 Neurl2 Nexn Nf1 Nfatc1 Nfatc2ip Nfia Nfib Nfic Nfix Nfkb1 Nfkb2 Nfkbia
Nfkbib Nfs1 Nfu1 Nfyb Nfyc Ngly1 Ngp Nherf1 Nherf2 Nhlrc1 Nhlrc2 Nhlrc3 Nhp2 Nhsl1 Niban1 Niban2 Nid2 Nif3l1 Nin Nipbl Nipsnap1 Nipsnap3b Nisch Nit1 Nkap
Nkiras2 Nkx2-5 Nle1 Nln Nlrx1 Nmd3 Nme1 Nme3 Nme4 Nme6 Nme7 Nmi Nmnat1 Nmnat3 Nmral1 Nmt1 Nmt2 Nob1 Nod1 Nol3 Nol7 Nol9 Nolc1 Nomo1 Nono
Nop10 Nop16 Nop2 Nop56 Nop58 Nos1ap Nos3 Nosip Notch1 Nova2 Noxred1 Np4 Npc1 Npc2 Npepl1 Npl Nploc4 Npm1 Npm3 Nppb Nppc Npr2 Npr3 Nptn Npy
Nqo1 Nqo2 Nr1d1 Nr2c2 Nr2f2 Nr3c1 Nr3c1-2 Nrap Nras Nrbp1 Nrbp2 Nrdc Nrf1 Nrgn Nrip2 Nrm Nrp1 Nrp2 Nsdhl Nsf Nsfl1c Nsmaf Nsun2 Nsun4 Nt5c
Nt5c1a Nt5c2 Nt5c3a Nt5c3b Nt5dc3 Nt5e Nt5m Ntaq1 Ntmt1 Ntn1 Ntn4 Ntpcr Ntsr1 Nub1 Nubp1 Nubp2 Nubpl Nucb1 Nucb2 Nucks1 Nucleolin Nudcd1 Nudcd2 Nudcd3 Nudt1
Nudt10-2 Nudt12 Nudt13 Nudt14 Nudt15 Nudt16 Nudt16l1 Nudt18 Nudt19 Nudt2 Nudt21 Nudt3 Nudt4 Nudt5 Nudt7 Nudt8 Nudt9 Nufip2 Numa1 Numb Numbl Nup107 Nup133 Nup153 Nup155

Term: left atrium
The left atrium receives oxygenated blood back from the lungs and pumps it down into the left ventricle for relatively high-pressure delivery to the body.
Identifier: BTO:0001702
Parent terms: part of atrium
